Transcription factor: Med (Medea)
Species: Drosophila melanogaster
Database: TransmiR v3, ChIP-seq

Level 1: binding at a predicted promoter (98):
dme-bantam, dme-mir-10, dme-mir-1003, dme-mir-1005, dme-mir-1012, dme-mir-1013, dme-mir-1015, dme-mir-10404, dme-mir-11, dme-mir-11182, dme-mir-12, dme-mir-13b-2, dme-mir-14, dme-mir-184, dme-mir-190, dme-mir-2279, dme-mir-2282, dme-mir-2283, dme-mir-2489, dme-mir-2491, dme-mir-2493, dme-mir-275, dme-mir-276a, dme-mir-277, dme-mir-279,
dme-mir-281-1, dme-mir-281-2, dme-mir-282, dme-mir-283, dme-mir-2a-1, dme-mir-2a-2, dme-mir-2b-1, dme-mir-2b-2, dme-mir-303, dme-mir-304, dme-mir-305, dme-mir-306, dme-mir-308, dme-mir-317, dme-mir-33, dme-mir-34, dme-mir-3641, dme-mir-3642, dme-mir-3643, dme-mir-3644, dme-mir-3645, dme-mir-375, dme-mir-4913, dme-mir-4942, dme-mir-4943,
dme-mir-4944, dme-mir-4946, dme-mir-4949, dme-mir-4951, dme-mir-4953, dme-mir-4955, dme-mir-4956, dme-mir-4957, dme-mir-4958, dme-mir-4962, dme-mir-4964, dme-mir-4965, dme-mir-4968, dme-mir-4971, dme-mir-4972, dme-mir-4974, dme-mir-4975, dme-mir-4977, dme-mir-4978, dme-mir-4980, dme-mir-4984, dme-mir-79, dme-mir-8, dme-mir-92a, dme-mir-92b,
dme-mir-9371, dme-mir-9372, dme-mir-9374, dme-mir-9377, dme-mir-9379, dme-mir-9380, dme-mir-9384, dme-mir-9388, dme-mir-965, dme-mir-966, dme-mir-967, dme-mir-970, dme-mir-980, dme-mir-982, dme-mir-986, dme-mir-995, dme-mir-996, dme-mir-997, dme-mir-998, dme-mir-9b, dme-mir-9c, dme-mir-iab-4, dme-mir-iab-8
